# 2-oxoadipate dehydrogenase activity

Organism: Homo sapiens
Source: Gene Ontology annotations
Aspect: molecular function
Evidence codes: IDA direct assay; IEA electronic annotation

Catalysis of the reaction: 2-oxoadipate + H+ + N(6)-[(R)-lipoyl]-L-lysyl-[dihydrolipoyllysine-residue succinyltransferase] = CO2 + N(6)-[(R)-S(8)-glutaryldihydrolipoyl]-L-lysyl-[dihydrolipoyllysine-residue succinyltransferase].

Genes annotated directly (1):
- DHTKD1 (dehydrogenase E1 and transketolase domain containing 1): enables, IDA PMID:29191460; IEA

Identifier: GO:0160166
Parent terms: is a oxidoreductase activity, acting on the aldehyde or oxo group of donors, disulfide as acceptor
